ICD10:D61
Homo sapiens, DISEASES (Jensen lab), knowledge channel; confidence from 1 to 5

Genes annotated directly: confidence 5, MedlinePlus | confidence 4, UniProtKB-KW (37):
BRCA1, BRCA2, BRIP1, ERCC4, FANCA, FANCB, FANCC, FANCD2, FANCE, FANCF, FANCG, FANCI, FANCL, MAD2L2, PALB2, RAD51, RAD51C, RFWD3, RPL11, RPL15, RPL26, RPL27, RPL35A, RPL5, RPS10,
RPS17, RPS19, RPS24, RPS26, RPS27, RPS28, RPS29, RPS7, SLX4, TSR2, UBE2T, XRCC2

Genes annotated directly: confidence 4, UniProtKB-KW (4):
HEATR3 RPL18 RPL35 RPS15A

Genes annotated directly: confidence 5, MedlinePlus (7):
FANCM RPS27A FAAP100 RPS15 RPL31 GATA1 RPL36
